4-trimethylammoniobutyraldehyde dehydrogenase (NAD+) activity
Sus scrofa, Gene Ontology annotations

Catalysis of the reaction: 4-(trimethylamino)butanal + NAD+ + H2O = 4-(trimethylamino)butanoate + NADH + 2 H+.

Identifier: GO:0047105
Parent terms: is a aldehyde dehydrogenase (NAD+) activity
Aspect: molecular function
Evidence codes: IBA biological aspect of ancestor; IEA electronic annotation; ISS sequence or structural similarity

Genes annotated directly (1):
- ALDH9A1 (aldehyde dehydrogenase 9 family member A1): enables, IEA; ISS; IBA
